# folic acid metabolic process

Organism: Escherichia coli K-12
Source: Gene Ontology annotations
Aspect: biological process
Evidence codes: IBA biological aspect of ancestor

The chemical reactions and pathways involving folic acid, pteroylglutamic acid. Folic acid is widely distributed as a member of the vitamin B complex and is essential for the synthesis of purine and pyrimidines.

Genes annotated directly (1):
- folA (dihydrofolate reductase): involved in, IBA

Further genes annotated to more specific terms (9):
abgA abgB folC folM folP nudB pabA pabB pabC

Identifier: GO:0046655
Synonyms: folate metabolic process; folate metabolism; folic acid metabolism; vitamin B9 metabolic process; vitamin B9 metabolism; vitamin M metabolic process
Parent terms: is a folic acid-containing compound metabolic process; is a dicarboxylic acid metabolic process
Child terms with annotated genes: folic acid biosynthetic process (8); folic acid catabolic process (2)
